Organism: Homo sapiens
Source: Enrichr library ARCHS4 TFs Coexp
Set type: genes whose expression correlates most with the named gene across public RNA-seq samples
Resource: http://amp.pharm.mssm.edu/archs4

Genes (299):
RCC1, ZNF512B, RP11-346I3.2, RNF40, RP11-694O4.1, THOP1, MOGS, CLPTM1L, SAMD11, PSMA8, ARHGEF16, RPL28, SHMT2, GS1-393G12.13, HOXC9, RP11-632C17__A.1, SLC25A10, KHDC1L, ENTREP3, KDM5C, CDC6, HDGF, SF3A2, COASY, ECI1,
IPO4, GFPT1, AC066692.3, MBD3, GSC, LMNB2, SAMD4B, SSRP1, UBE2S, KMT2B, DNMT3L, E2F1, SLC4A2, POM121, UBQLN4, CCT5, ERCC2, GANAB, RP11-732A19.1, GATAD2A, AHCY, HOXC11, PRRC2A, HOXA4, TRAP1,
EMD, ESPL1, TTLL12, RP6-24A23.6, IRAK1, CAPN12, HNRNPL, PPM1G, EPOP, PES1, IFNL3P1, ENTR1, PLD5, HCFC1, GTF2IP13, TRIM28, TEX261, SETD1A, ZC3H18, FBXO17, HOXC6, SLC25A6, VARS1, RAC3, CH507-9B2.2,
RP11-358L22.2, FKBP4, FASTKD4, GTF3C4, CDC25A, ZNF703, PWP2, CLPTM1, FOXK2, CHERP, RPL36A, MDH2, ATF4, FOXRED2, TP53I11, MRPL4, CDCA5, TRIP13, MRPL12, EIF3B, SZRD1, RNF187, KRT3, FOXC1, WDR5,
MYBL2, ESRP2, EIF5A, MYBBP1A, ONECUT3, CCT3, MRPS12, GFER, HIC2, SMARCD2, RPSAP1, MARCKSL1P2, SENP3, BOP1, MCM4, RPL8, CCDC86, ALYREF, IQGAP3, ICMT, TFAP2A, SMC1A, CDKN2A, MEIS3, UBE2SP1,
PTBP1, SNRNP27, CARM1, EIF4G1, HOXB9, STIP1, CDC42EP1, ATAD3A, SPECC1, ATAD3B, CDC20, A4GALT, MRPL37, RP11-292B8.2, MTA1, RPS2, TUFM, RPL12, KLRG2, POLE, NTF4, PKMYT1, GSTT2B, NOVA2, TIMM50,
RBMY1J, KDELR1, PA2G4, SAE1, RPS2P5, RP11-1094M14.7, ERF, MT-ND6, CSNK1E, SRRT, POLR2A, MTND6P22, TFAP2B, HNRNPA3P5, WIZ, TRMT61A, TTPAL, ALDH1A2, SRCAP, GSK3A, RBM42, CPEB1, LY6K, DDX54, TCOF1,
RP11-334E6.2, NELFB, YY1, NME2, H4C15, TEAD4, FABP9, LRFN4, CLUH, RP11-628J14.1, ANKRD52, DDX23, TIMM29, NACC1, RHOV, KRT18, HOXD13, INCENP, AURKAIP1, PITX1, PLK1, FXYD4, MCIDAS, PSME3, RABL6,
MRPS2, SF3B4, MAFG, STAU1, PIP5K1A, NABP1, HOXA10, NUP188, SLC5A6, PHB1, CLPP, PCDHA5, RPS17, FOXM1, NOC2L, SPIC, PRPF19, GIPC3, SALL4P7, CNOT3, CDT1, HASPIN, DND1, ZNF768, BRAT1,
ARIH1, KRT16P6, HTATSF1P1, HSPA4, JPT2, BCORL1, TRIML1, RP11-402P6.12, C11orf91, NCR1, HOXC13, GART, DAG1, FAM107A, PTPRU, HNRNPUL1, POLD1, BRD4, PRELID1, OXT, MIEF1, DUS1L, PAK4, SLC22A13, MDC1,
HMG20B, TRAF7, MCM2, RP4-595K12.2, CTC-518B2.8, HOMEZ, TOMM22, SAPCD2, KRT8P14, SLC39A1, SMG5, FOLR1, PKN3, HOXC10, SLC1A5, HOXD11, RP11-22C11.1, UBAP2L, U2AF2, FOXP1, KHSRP, SNRPA, SCRIB, TRIML2, HOXC4,
NPM3, AKT1S1, MAZ, ZNF598, RANBP1, AC015688.3, RAB5C, HDAC1, KPNB1, RUMY3, CDK16, NOLC1, MEN1, ZNF503, RECQL4, RNPS1, HSPE1P2, SSX5, CIZ1, EEF2, PLPPR1, SRM, RP11-692M12.5, KIFC1

Gene set: DLX4 human tf ARCHS4 coexpression
